microRNA set: positive regulation of Rho guanyl-nucleotide exchange factor activity (GO:2001108)
Species: Homo sapiens
Database: miEAA, GO Annotations indirect mature

microRNAs (74):
hsa-let-7a-5p, hsa-let-7b-5p, hsa-let-7c-5p, hsa-let-7d-5p, hsa-let-7e-5p, hsa-let-7f-5p, hsa-let-7g-5p, hsa-let-7i-5p, hsa-miR-106a-5p, hsa-miR-106b-5p, hsa-miR-10a-5p, hsa-miR-10b-5p, hsa-miR-1255a, hsa-miR-1255b-5p, hsa-miR-130b-3p, hsa-miR-132-3p, hsa-miR-143-5p, hsa-miR-17-5p, hsa-miR-1911-3p, hsa-miR-202-3p, hsa-miR-204-5p, hsa-miR-20a-5p, hsa-miR-20b-5p, hsa-miR-21-5p, hsa-miR-211-5p,
hsa-miR-22-5p, hsa-miR-3124-3p, hsa-miR-3129-3p, hsa-miR-3180-5p, hsa-miR-320a-3p, hsa-miR-335-5p, hsa-miR-3609, hsa-miR-361-5p, hsa-miR-3937, hsa-miR-4275, hsa-miR-4277, hsa-miR-4436b-5p, hsa-miR-4446-5p, hsa-miR-4458, hsa-miR-4500, hsa-miR-4645-5p, hsa-miR-4673, hsa-miR-4733-3p, hsa-miR-4735-5p, hsa-miR-4755-5p, hsa-miR-4796-3p, hsa-miR-490-5p, hsa-miR-498-5p, hsa-miR-5006-3p, hsa-miR-5011-3p,
hsa-miR-505-3p, hsa-miR-519a-3p, hsa-miR-519b-3p, hsa-miR-519c-3p, hsa-miR-519d-3p, hsa-miR-526b-3p, hsa-miR-548ah-5p, hsa-miR-548ao-5p, hsa-miR-548ax, hsa-miR-548az-5p, hsa-miR-548t-5p, hsa-miR-5583-5p, hsa-miR-5584-3p, hsa-miR-592, hsa-miR-597-5p, hsa-miR-605-5p, hsa-miR-623, hsa-miR-6744-5p, hsa-miR-676-5p, hsa-miR-6832-3p, hsa-miR-7844-5p, hsa-miR-92a-3p, hsa-miR-93-5p, hsa-miR-98-5p
